# KDM5B (lysine demethylase 5B)

Organism: Homo sapiens
Source: ChEA3 tissue library, urinary
Content: genes co-expressed with the factor in samples of this tissue

Co-expressed genes (300):
TNKS2, ZMYM2, MBTD1, SERINC5, N4BP2, CTPS2, KLF3, BRWD3, AGO4, ZNF134, ARID2, TP53BP1, TRIM24, MARCKS, NFXL1, TET3, MARCHF7, AQR, ADAM10, FAT1, GSK3B, MAML3, PTPN13, NFYA, RFX7,
ADNP, TRERF1, ATF7IP, ZFP62, ZNF649, TNKS, RP11-255H23.2, PSME4, SESTD1, N4BP1, EEIG2, GTF2I, PDS5A, PLEKHA8, SRPK2, ESRP1, NCOA3, ZNF93, ZNF217, REST, ZDHHC20, TOP2B, RCOR1, PTBP3, RYK,
RNMT, EXOC4, CBLB, ZNF518B, PRKCI, QSER1, MEX3C, CNOT1, PBX1, SOS1, SKIL, SLC38A2, ZNF12, ZIK1, CILK1, ZMYND8, ZNF616, KLF5, ZBTB1, ZNF254, RALGPS2, ARHGAP32, FBXO38, FAM117B, KIAA0753,
KDM3A, RNF111, EML4, TULP1, KHNYN, SHROOM2, SCAF11, ZNF436, RAPGEFL1, IKZF2, TCF12, MIS18BP1, MCC, ZNF160, KDM3B, ZNF561, SP3, CTNND1, ZNF443, ZBTB7C, RBM12, NECTIN1, LHFPL2, PLAG1, ZC3H11A,
TRAPPC11, METAP1, SETD2, TET2, EIF2AK4, EP300, GPD2, EPHA1, ZNF292, TIA1, LRATD1, HNRNPLL, SMARCC1, MAP4K5, ANKRD50, SPG11, SEMA6A, TBL1XR1, PGAP1, SUPT20H, SLC25A39P1, SMARCAD1, ZNF682, TP63, SACK1B,
KLHL7, BPTF, SF3B1, SMARCA1, SLK, TMEM154, ZNF43, DHX15, PIK3C2B, ZBTB34, APAF1, SGPL1, SP1, CCNT2, PAPOLA, WDFY1, VPS8, FEM1B, VANGL2, ZFC3H1, PRRC1, NOTCH3, SDR42E1, SH3PXD2A, ZNF197,
ZNF708, FAM171B, DUOXA1, CMTR2, RLF, LRRC1, TTC17, INPP5F, SCAF8, ZNF91, CYB5R2, STON2, GID8, SINHCAF, ZNF398, USO1, SPAST, ZNF253, DUSP16, ZNF776, PUM2, RAB3GAP2, PTK6, RBFOX2, CORO2A,
ZFYVE9, ITCH, ZSCAN29, ELK4, ZNF770, GALNT1, ATP8B1, KATNBL1, USP34, ARL5B, TP53INP1, MAPK6, CHD6, SLC39A10, MIOS, NLGN4X, ZNF586, ATP11B, KDM6A, ZNF33A, PRDM10, AHR, NF1, SIN3A, CNOT8,
TBX3, STK24, REV1, GAREM1, IGSF1, LARGE1, NPEPPS, MFN1, MAP3K4, FAM174B, FRYL, COL4A5, COP1, GNPTAB, POGLUT1, GDPD2, ZNF195, DTX4, MAP4K3, VPS35, BNIP3P10, NYNRIN, STT3B, R3HCC1L, SIPA1L2,
ZNF730, RP11-488L18.4, STX6, CTD-2561J22.3, JARID2, RP11-274B21.1, SAMTOR, KMT5B, EDARADD, CCSER1, RP5-1049G16.4, ZDHHC13, FHIP1A, PSD3, DUOX1, GRHL2, GRIP1, ARFGEF3, RALGAPB, COG3, ARFGEF1, ZNF551, OXR1, TCP11L2, MYNN,
TMEM87B, SMAD3, CHD2, SETD5, AMMECR1, BRAF, IL20RA, SEC24B, AZIN1, PIGN, PCDHB14, RBMS1, RFX3, COPG2, NDUFS5P1, BMP3, CDC42EP3P1, ADGRF4, ZNF627, SPICE1, TRAK1, FAM20B, PTK2, RB1CC1, ELAPOR2,
RPS12P26, TFCP2, JMJD1C, ETV3, ATP9A, ATMIN, ZNF107, DHX36, HECTD1, USP47, PRR14L, VASH2, ZBTB5, RARG, EPHA4, RP11-56B16.2, PBRM1, KIAA1217, TJP1, KCND2, ENTPD7, CDIN1, EHF, ROBO1, TMPRSS4
